Organism: Homo sapiens
Source: Harmonizome dataset GO Biological Process Annotations 2025
Set type: biological process
Association: gene-biological process associations from curated gene annotations
Measurement: association by literature curation

Genes (18):
- BMP7 (bone morphogenetic protein 7)
- FLCN (folliculin)
- FNDC5 (fibronectin type III domain containing 5)
- FTO (FTO alpha-ketoglutarate dependent dioxygenase)
- HNRNPU (heterogeneous nuclear ribonucleoprotein U)
- INS (insulin)
- LEP (leptin)
- LONP1 (lon peptidase 1, mitochondrial)
- METRNL (meteorin like, glial cell differentiation regulator)
- NAPEPLD (N-acyl phosphatidylethanolamine phospholipase D)
- PTGS2 (prostaglandin-endoperoxide synthase 2)
- RREB1 (ras responsive element binding protein 1)
- SIRT1 (sirtuin 1)
- SIX1 (SIX homeobox 1)
- SOX13 (SRY-box transcription factor 13)
- TFE3 (transcription factor binding to IGHM enhancer 3)
- VSTM2A (V-set and transmembrane domain containing 2A)
- ZBTB7B (zinc finger and BTB domain containing 7B)

Set: regulation of brown fat cell differentiation
Any process that modulates the rate, frequency, or extent of brown fat cell differentiation. Brown fat cell differentiation is the process in which a relatively unspecialized cell acquires specialized features of a brown adipocyte, an animal connective tissue cell involved in adaptive thermogenesis. Brown adipocytes contain multiple small droplets of triglycerides and a high number of mitochondria. (Gene Ontology, GO_0090335)
Link: http://amigo.geneontology.org/amigo/term/GO:0090335
